Organism: Canis lupus familiaris
Source: Gene Ontology annotations
Aspect: molecular function
Evidence codes: IEA electronic annotation

Genes annotated directly (1):
- SAMHD1: enables, IEA

GO term: deoxynucleoside triphosphate hydrolase activity
Catalysis of the reaction: dNTP + H2O = 2'-deoxynucleoside + H+ + triphosphate.
Identifier: GO:0106375
Parent terms: is a triphosphoric monoester hydrolase activity
